# ZNF80 (zinc finger protein 80)

Organism: Homo sapiens
Source: ChEA3 tissue library, retina
Content: genes co-expressed with the factor in samples of this tissue

Co-expressed genes (300):
RP5-1009N12.1, FAM186A, GSDMA, TDRD1, RP11-444E17.6, APOC2, AC016696.1, CH17-125A10.1, MEP1B, KNG1, AC136289.1, TRAV12-1, MUC5B, AGXT, ANKRD30A, DNM1P46, RP11-382D8.5, C10orf71, REM1, RPS29P13, SLC5A11, CYP4F9P, SIGLEC20P, CTC-539A10.7, GPR132,
ILDR1, SNTN, MTCO1P8, MTND2P5, VWA5B1, UBASH3A, ELL2P4, ELF5, POTEG, LY6G6E, NANOGP1, CTSW, CDC27P1, CIMIP5, NPAP1P4, MPIG6B, RP11-358N4.6, RP11-182E14.1, FCF1P1, OR12D2, AC105339.1, MEOX2, OR7D2, AC006335.11, TBCAP3,
OR5BB1P, RP11-287J9.1, DSPP, ECEL1P2, RP11-574E24.3, FRG2DP, SPDYE11, R3HDM2P1, HMGB1P39, CCL15, B3GALNT2P1, KLK3, DNAJB13, SETP12, OLA1P2, RP11-93O17.2, MTATP6P20, CTSE, OR10A5, CTBP2P5, RP4-799P18.5, CDCA4P3, MRPL57P6, APOC4, RP11-404K5.2,
MPL, TRAV12-2, NDUFS5P4, MUCL1, MGAT4D, POTEA, FER1L5, CLEC17A, BPI, OR1E2, PAXBP1P1, RPP40P2, OR5AP1P, RP11-719L21.1, AC069513.1, PGA4, MTND5P17, OR56A7P, RPL29P25, RP11-296L22.7, MTCO2P6, AC019206.1, PIWIL3, RP11-415D17.1, AC005539.2,
MTCO3P29, WASF5P, HSD17B13, NIBAN3, TOMM22P6, OR5AK2, C22orf42, PRB3, FOXI1, MTCYBP15, OR2J2, AC004824.1, AC004824.2, C3P1, OR6K2, KRT2, RP11-119J18.1, RPL29P2, GPR55, PSMC1P6, CYP4F2, AC027612.3, MTNR1B, RP11-548K12.6, P2RX7,
NIPA2P2, EDDM3B, FRMD1, ERICH4, RP11-294C11.9, ANKRD62, KRT77, RPSAP7, LLNLF-191E4.2, RP11-17E15.1, AC245015.1, GAPDHP17, HCG19P, KRTAP13-2, RP11-928F19.3, RP3-357I16.1, ELOCP15, ELOCP35, ELOCP8, AP001425.14, COX6B1P7, IGHVII-53-1, IGHVIII-67-4, PRAMEF29P, RP11-556I14.3,
AC006548.26, ZYXP1, IGHV3-79, AC006335.10, OIT3, TOMM22P3, ZNF233, RP11-6B19.3, KRTAP23-1, RP11-419M24.2, RP11-960H2.2, PRAMEF10, KIR2DL2, PANX3, OR52K2, IGHV3-76, RP4-799G3.2, CDY19P, CTD-2060F24.1, AC005255.6, RP11-93B21.1, CTD-2343P13.1, RP11-564H18.1, OR4A50P, OR10C1,
OR2N1P, OR7E8P, IGHV3-38, RP11-593F5.1, RP1-269O5.3, OR1M1, OR51L1, OR5M6P, OR7A11P, IL25, CDY12P, CDY13P, ABC7-481722F1.1, OR2AP1, EEF1DP6, PRR27, AC073465.2, IGLV3-17, OR11M1P, ACE3P, OR4A17P, BTF3L4P4, OR4X2, AC008746.9, RP11-12D5.3,
TAS2R62P, CDY17P, IGHV1-17, IGHV3-52, IGHVIII-11-1, IGKV2-36, IGLV3-31, RP11-473E1.1, RP11-493E3.2, RP11-69H14.9, RP5-905H7.6, IGKV2-19, OTX2P1, RP11-434D2.8, YRDCP3, RP11-137P24.5, RP11-285M22.2, OR2V1, RBMY1F, PABPC1P9, RP11-740C1.2, RHBG, RP11-506B6.5, RBPJP7, FADS2B,
FAM166AP7, AK6P2, OR11H5P, MTCYBP5, OR10D5P, KRTAP20-3, RP11-158D2.1, AC004866.3, DPPA3P2, CYP2A7, OR1S1, CTD-3187F8.15, LINC02914, DEFB106A, RP11-149P14.1, CTD-3020H12.3, OR10R2, RP11-397D21.1, RP11-646E18.3, RP11-428G5.4, USP17L23, RPL23P10, PRAMEF8, RP3-468B3.4, KCNJ1,
OR4K16P, CST11, RP11-529I21.2, MTCO3P20, MAGEA1, OR2H1, OR11I1P, RP11-93H10.1, OR5W1P, RP11-51L5.1, RP11-266I3.1, OR51A8P, OR5AP2, UBE2Q2P8, SCGB1D4, MTHFD2P4, SPATA31E3P, CTA-369K23.1, KRTAP16-1, SLC25A20P1, GLP1R, CTD-2008O4.1, CHIAP1, OR4K12P, PRM1,
PRAMEF15, RP11-332P22.2, OR5A1, REG1CP, KRT73, AGGF1P9, RP5-1059H15.1, CTD-2355J17.2, SPATA31F1, MAGEB16, RCBTB2P1, GRXCR2, MRPS33P3, OR7A15P, AF238380.8, VN2R9P, ATP5MC1P7, LRRC74A, OR5BD1P, IL36RN, IGHV3-36, RP11-173M1.3, RP11-93O17.1, RP11-589F4.2, RP11-796L2.1
